# glycerol-3-phosphate metabolic process

Organism: Canis lupus familiaris
Source: Gene Ontology annotations
Aspect: biological process
Evidence codes: IBA biological aspect of ancestor; IEA electronic annotation

The chemical reactions and pathways involving glycerol-3-phosphate, a phosphoric monoester of glycerol.

Genes annotated directly (2):
- GPD1 (glycerol-3-phosphate dehydrogenase 1): involved in, IEA; IBA
- GPD2 (glycerol-3-phosphate dehydrogenase 2): involved in, IEA; IBA

Genes annotated directly: involved in, IEA (6):
GK, GK2, GPAM, GPAT2, GPAT3, GPD1L

Further genes annotated to more specific terms (2):
GK5 SLC25A35

Identifier: GO:0006072
Synonyms: glycerol-3-phosphate metabolism
Parent terms: is a alditol phosphate metabolic process
Child terms with annotated genes: glycerol-3-phosphate biosynthetic process (4); glycerol-3-phosphate catabolic process (2)
